# chemical compound accumulation: decreased (hexose)

Organism: Candida albicans SC5314
Source: Candida Genome Database phenotype annotations

Genes whose perturbation gives this phenotype (3):
- NAG4 (Nag4p): null, homozygous diploid, classical genetics PMID:12076781
- NAG3 (Nag3p): null, homozygous diploid, classical genetics PMID:12076781
- NAG6 (dynamin-like GTPase): null, homozygous diploid, classical genetics PMID:12076781

Parent terms: is a chemical compound accumulation: decreased
